Organism: Mus musculus
Source: Gene Ontology annotations
Aspect: cellular component
Evidence codes: IEA electronic annotation; ISO sequence orthology

Genes annotated directly (1):
- Bcl2 (B cell leukemia/lymphoma 2): part of, IEA; ISO

GO term: BCL-2 complex
A homodimeric protein complex consisting of BCL-2, a member of the Bcl-2 family of anti- and proapoptotic regulators.
Identifier: GO:0097148
Parent terms: is a Bcl-2 family protein complex
